Organism: Rattus norvegicus
Source: miEAA, miRBase Cluster precursor

microRNAs (2):
rno-mir-218a-1, rno-mir-218b

microRNA set: chr14 66923083 66923192
